Phenotype: viable (part 2 of 12)
Species: Saccharomyces cerevisiae S288C
Database: Saccharomyces Genome Database phenotype annotations
Description: The ability to grow under standard growth conditions. For S. cerevisiae, this means that visible colonies are formed from single cells on complete glucose medium (YPD) plates at 30 deg C under normal atmospheric conditions.
Identifier: APO:0000113
Parent terms: is a essentiality
Child terms with annotated genes: viable (doxorubicin) (1); viable (glucitol) (1); viable (calcium dichloride) (1)
Aspect: observable

Genes whose perturbation gives this phenotype, continued:
- GUP1: null, systematic mutation set PMID:12140549
- VIP1 (inositol polyphosphate kinase VIP1): null, classical genetics PMID:10388810; null, classical genetics PMID:10545125; null, systematic mutation set PMID:12140549
- YOR062C: null, systematic mutation set PMID:12140549
- YMR315W-A: null, systematic mutation set PMID:16510898
- PIB1: null, systematic mutation set PMID:12140549; null, classical genetics PMID:18489705
- EUG1 (protein disulfide isomerase EUG1): null, classical genetics PMID:1406650; null, systematic mutation set PMID:12140549
- STB1: null, classical genetics PMID:9544246; null, systematic mutation set PMID:12140549
- ISC10: null, homozygous diploid, systematic mutation set PMID:11470404; null, systematic mutation set PMID:12140549
- LLP1: null, classical genetics PMID:41020759
- STS1: reduction of function, classical genetics PMID:32041904
- TEP1: null, homozygous diploid, systematic mutation set PMID:11470404; null, systematic mutation set PMID:12140549
- NIS1: null, classical genetics PMID:10649453; null, systematic mutation set PMID:12140549
- SYP1: null, homozygous diploid, systematic mutation set PMID:11470404; null, systematic mutation set PMID:12140549
- YNCM0004C: null, systematic mutation set PMID:24453985
- GGA1: null, classical genetics PMID:10747088; null, systematic mutation set PMID:12140549
- PET100: null, classical genetics PMID:8702496; null, systematic mutation set PMID:12140549
- HNM1 (Hnm1p): null, classical genetics PMID:1878995; null, classical genetics PMID:2203793; null, systematic mutation set PMID:12140549
- MTH1: null, systematic mutation set PMID:12140549
- PPM2: null, systematic mutation set PMID:12140549
- OSW7: null, homozygous diploid, systematic mutation set PMID:11470404; null, systematic mutation set PMID:12140549
- RKM3: null, systematic mutation set PMID:12140549
- SNR3: null, classical genetics PMID:9160748
- CTK3: null, systematic mutation set PMID:12140549
- RVS161: null, systematic mutation set PMID:12140549
- VPS9: null, systematic mutation set PMID:12140549
- APC11: null, classical genetics PMID:22079111
- FLC2 (flavin adenine dinucleotide transporter FLC2): null, systematic mutation set PMID:12140549; null, classical genetics PMID:16717099
- CCS1: null, systematic mutation set PMID:12140549
- LCB3: null, classical genetics PMID:9195906; null, systematic mutation set PMID:12140549
- RPL23A: null, systematic mutation set PMID:12140549
- SAS5: null, systematic mutation set PMID:12140549
- NPL3: null, systematic mutation set PMID:12140549; null, systematic mutation set PMID:20413493
- TMA7: null, systematic mutation set PMID:12140549
- MAM3: null, systematic mutation set PMID:12140549; null, classical genetics PMID:15498024
- ALK2: null, homozygous diploid, systematic mutation set PMID:11470404; null, systematic mutation set PMID:12140549; null, classical genetics PMID:16855400
- PDP3: null, systematic mutation set PMID:12140549
- PXA1: null, systematic mutation set PMID:12140549
- FRA1: null, classical genetics PMID:10487931; null, systematic mutation set PMID:12140549
- GRE1: null, systematic mutation set PMID:12140549
- YPL264C: null, systematic mutation set PMID:12140549
- YBR137W: null, classical genetics PMID:10407278; null, systematic mutation set PMID:12140549
- YNCK0005C: null, systematic mutation set PMID:24453985
- BIO2 (biotin synthase): null, systematic mutation set PMID:12140549
- SWR1: null, classical genetics PMID:10077188; null, systematic mutation set PMID:12140549
- IRC4: null, systematic mutation set PMID:12140549
- SIL1: null, classical genetics PMID:9090058; null, systematic mutation set PMID:12140549; null, classical genetics PMID:11101517
- YDL211C: null, systematic mutation set PMID:12140549
- RPL2B: null, systematic mutation set PMID:12140549
- RSF1: null, systematic mutation set PMID:12140549
- CDC39: reduction of function, classical genetics PMID:16275785
- ADP1: null, classical genetics PMID:1789009; null, systematic mutation set PMID:12140549
- YJR020W: null, systematic mutation set PMID:12140549
- PNT1: null, classical genetics PMID:7695273; null, systematic mutation set PMID:12140549
- YML054C-A: null, systematic mutation set PMID:16510898
- LIP5: null, systematic mutation set PMID:12140549
- YGL034C: null, systematic mutation set PMID:12140549
- NIT1: null, systematic mutation set PMID:12140549
- CBP6: null, systematic mutation set PMID:12140549
- ECM15: null, systematic mutation set PMID:12140549
- UCC1: null, systematic mutation set PMID:12140549
- RPH1: null, systematic mutation set PMID:12140549
- ARX1 (putative hydrolase): null, systematic mutation set PMID:12140549; null, classical genetics PMID:16648468
- RBG2: null, systematic mutation set PMID:12140549
- MIY3: null, systematic mutation set PMID:12140549
- YNCJ0015W: null, systematic mutation set PMID:24453985
- YDR541C: null, systematic mutation set PMID:12140549
- VPS60: null, systematic mutation set PMID:12140549
- ASH1: null, classical genetics PMID:8625409; null, systematic mutation set PMID:12140549
- IDP1: null, systematic mutation set PMID:12140549
- PMT5: null, systematic mutation set PMID:12140549
- DAL4: null, systematic mutation set PMID:12140549
- AAD4: null, classical genetics PMID:10572264; null, systematic mutation set PMID:12140549
- RPL9A: null, systematic mutation set PMID:12140549
- MCK1: null, systematic mutation set PMID:12140549
- RPL37A: null, systematic mutation set PMID:12140549
- TDA7: null, systematic mutation set PMID:12140549
- SMI1: null, systematic mutation set PMID:12140549
- YGL118C: null, systematic mutation set PMID:12140549
- PAH1: null, systematic mutation set PMID:12140549
- PLP2: null, systematic mutation set PMID:20413493
- MRM2: null, systematic mutation set PMID:12140549
- MAK3: null, classical genetics PMID:10545125; null, systematic mutation set PMID:12140549
- YGR035W-A: null, systematic mutation set PMID:16510898
- PUS2: null, systematic mutation set PMID:12140549
- YNCJ0026W (tRNA-Asp): null, systematic mutation set PMID:24453985
- GPP1: null, systematic mutation set PMID:12140549
- JLP1 (sulfonate dioxygenase): null, homozygous diploid, systematic mutation set PMID:11470404; null, systematic mutation set PMID:12140549
- YGL088W: null, systematic mutation set PMID:12140549
- NTO1: null, systematic mutation set PMID:12140549
- YMR317W: null, systematic mutation set PMID:12140549
- LSG1 (ribosome biogenesis GTPase LSG1): null, classical genetics PMID:10669874
- COQ4: null, systematic mutation set PMID:12140549
- MSE1: null, systematic mutation set PMID:12140549
- SHR5: null, systematic mutation set PMID:12140549
- AIM10: null, systematic mutation set PMID:12140549
- YEL008W: null, systematic mutation set PMID:12140549
- MSH5 (MutS family protein MSH5): null, systematic mutation set PMID:12140549
- RPS22A: null, systematic mutation set PMID:12140549
- YOL019W-A: null, systematic mutation set PMID:16510898
- RPL39: null, systematic mutation set PMID:12140549
- SSP120: null, systematic mutation set PMID:12140549
- PDR12: null, systematic mutation set PMID:12140549
- CSM2: null, homozygous diploid, systematic mutation set PMID:11470404; null, systematic mutation set PMID:12140549
- YLH47: null, homozygous diploid, systematic mutation set PMID:11470404; null, systematic mutation set PMID:12140549; null, classical genetics PMID:16476776
- RGD2: null, systematic mutation set PMID:12140549
- MRP49: null, systematic mutation set PMID:12140549
- YKR040C: null, systematic mutation set PMID:12140549
- YIL165C: null, systematic mutation set PMID:12140549
- VPS27: null, systematic mutation set PMID:12140549
- RCF2: null, systematic mutation set PMID:12140549
- MNT2 (alpha-1,3-mannosyltransferase MNT2): null, systematic mutation set PMID:12140549
- NHP6A: null, classical genetics PMID:8139543; null, systematic mutation set PMID:12140549
- BUD27: null, classical genetics PMID:14615539
- RIM11: null, systematic mutation set PMID:12140549
- CAF120: null, systematic mutation set PMID:12140549; null, classical genetics PMID:16275785
- ARE2: null, systematic mutation set PMID:12140549
- AIM21: null, systematic mutation set PMID:12140549
- YKL066W: null, systematic mutation set PMID:12140549
- IFM1: null, systematic mutation set PMID:12140549
- YMR262W: null, homozygous diploid, systematic mutation set PMID:11470404; null, systematic mutation set PMID:12140549
- LSO1 (Lso1p): null, systematic mutation set PMID:16510898
- FMS1: null, systematic mutation set PMID:12140549
- HOF1: null, systematic mutation set PMID:12140549
- PUS9: null, systematic mutation set PMID:12140549
- REF2: null, systematic mutation set PMID:12140549
- CBK1: null, classical genetics, viability attributed to ssd1-d allele in the W303 background PMID:10970846
- YOR283W: null, systematic mutation set PMID:12140549
- MTE1: null, systematic mutation set PMID:12140549
- YOL038C-A: null, systematic mutation set PMID:16510898
- YGR016W: null, homozygous diploid, systematic mutation set PMID:11470404; null, systematic mutation set PMID:12140549
- EFM5: null, systematic mutation set PMID:12140549
- YPR078C: null, homozygous diploid, systematic mutation set PMID:11470404; null, systematic mutation set PMID:12140549
- SER2: null, systematic mutation set PMID:12140549
- CAF4: null, systematic mutation set PMID:12140549; null, classical genetics PMID:16275785
- YNL120C: null, systematic mutation set PMID:12140549
- UBA3: null, systematic mutation set PMID:12140549
- BST1: null, classical genetics PMID:8862519; null, systematic mutation set PMID:12140549
- MSC3: null, systematic mutation set PMID:12140549
- XBP1: null, classical genetics PMID:10611226; null, classical genetics PMID:9343412; null, systematic mutation set PMID:12140549
- RAD23: null, systematic mutation set PMID:12140549
- PRY2: null, classical genetics PMID:10375630; null, systematic mutation set PMID:12140549
- TMA10: null, systematic mutation set PMID:12140549
- YJL022W: null, systematic mutation set PMID:12140549
- YDR008C: null, systematic mutation set PMID:12140549
- GIS3: null, systematic mutation set PMID:12140549
- OCA4: null, systematic mutation set PMID:12140549
- SPG3: null, systematic mutation set PMID:12140549
- SNR60: null, classical genetics PMID:10024243
- UBP12: null, systematic mutation set PMID:12140549
- YNCJ0023C: null, systematic mutation set PMID:24453985
- PBI1: null, systematic mutation set PMID:12140549
- DOS2: null, systematic mutation set PMID:12140549
- YHR007C-A: null, systematic mutation set PMID:16510898
- GLG2: null, systematic mutation set PMID:12140549
- ECM21: null, systematic mutation set PMID:12140549
- TRF5: null, systematic mutation set PMID:12140549
- YLR036C: null, systematic mutation set PMID:12140549
- MRPL28: null, systematic mutation set PMID:12140549
- ARP6: null, systematic mutation set PMID:12140549
- YNCF0008C: null, systematic mutation set PMID:24453985
- RSB1: null, systematic mutation set PMID:12140549
- ARO7: null, systematic mutation set PMID:12140549
- LEE1: null, systematic mutation set PMID:12140549
- RAD1: null, classical genetics PMID:6368317; null, systematic mutation set PMID:12140549
- PFF1: null, systematic mutation set PMID:12140549
- IRC7: null, classical genetics PMID:10821189; null, systematic mutation set PMID:12140549
- MDM31: null, systematic mutation set PMID:12140549
- ADA2: null, systematic mutation set PMID:12140549
- TRP4: null, systematic mutation set PMID:12140549
- RPS7A: null, systematic mutation set PMID:12140549
- YCT1: null, classical genetics PMID:11113969; null, systematic mutation set PMID:12140549
- ROF1: null, systematic mutation set PMID:12140549
- HSM3: null, systematic mutation set PMID:12140549
- APQ12: null, systematic mutation set PMID:12140549
- GTT2: null, systematic mutation set PMID:12140549
- TGS1: null, systematic mutation set PMID:12140549
- CDC36: null, classical genetics PMID:16275785
- GTT1: null, systematic mutation set PMID:12140549
- ATP15: null, systematic mutation set PMID:12140549
- YBL036C: null, systematic mutation set PMID:12140549
- YER135C: null, systematic mutation set PMID:12140549
- SNF2 (SWI/SNF catalytic subunit SNF2): null, systematic mutation set PMID:12140549
- POM33: null, systematic mutation set PMID:12140549
- HUG1: null, systematic mutation set PMID:16510898
- COX1: null, classical genetics PMID:9724417
- UTR5: null, classical genetics, originally considered essential but deletion overlapped the TATA box of neighboring essential gene H PMID:29632376
- RGI2: null, homozygous diploid, systematic mutation set PMID:11470404; null, systematic mutation set PMID:12140549
- CHL4: null, classical genetics PMID:9339342; null, systematic mutation set PMID:12140549
- ILV6: null, classical genetics PMID:8972574; null, systematic mutation set PMID:12140549
- YKL069W: null, systematic mutation set PMID:12140549
- PUT4 (proline permease PUT4): null, classical genetics PMID:3552672; null, systematic mutation set PMID:12140549
- SVF1: null, systematic mutation set PMID:12140549
- YBR259W: null, systematic mutation set PMID:12140549
- KIN82: null, systematic mutation set PMID:12140549
- YNCF0011C: null, systematic mutation set PMID:24453985
- ICY1: null, systematic mutation set PMID:12140549
- HTB2: null, classical genetics PMID:2834270; null, systematic mutation set PMID:12140549
- UBP16: null, systematic mutation set PMID:12140549
- SHU1: null, systematic mutation set PMID:12140549
- RKM4: null, systematic mutation set PMID:12140549
- TIP41: null, systematic mutation set PMID:12140549
- MCO6: null, systematic mutation set PMID:16510898
- SMK1: null, systematic mutation set PMID:12140549
- YFR035C: null, systematic mutation set PMID:12140549
- DSE2: null, systematic mutation set PMID:12140549
- YOR029W: null, systematic mutation set PMID:12140549
- CPR6: null, classical genetics PMID:9371805; null, classical genetics PMID:8873448; null, systematic mutation set PMID:12140549
- UBX5: null, systematic mutation set PMID:12140549
- ARO4: null, systematic mutation set PMID:12140549
- YMR122C: null, systematic mutation set PMID:12140549
- BNA3: null, systematic mutation set PMID:12140549
- COX7: null, systematic mutation set PMID:12140549
- YGR045C: null, systematic mutation set PMID:12140549
- NRP1: null, systematic mutation set PMID:12140549
- YEH2 (sterol esterase): null, systematic mutation set PMID:12140549; null, classical genetics PMID:15632184
- HEF3: null, homozygous diploid, systematic mutation set PMID:11470404; null, systematic mutation set PMID:12140549
- FPR3: null, classical genetics PMID:9371805; null, systematic mutation set PMID:12140549
- RCR1: null, systematic mutation set PMID:12140549; null, classical genetics PMID:15590673
- QRI7: null, systematic mutation set PMID:12140549
- NUT1: null, classical genetics PMID:9671481; null, systematic mutation set PMID:12140549
- PLS1: null, systematic mutation set PMID:16510898
- YOR289W: null, systematic mutation set PMID:12140549
- MLG1: null, classical genetics PMID:10649455; null, homozygous diploid, systematic mutation set PMID:11470404; null, systematic mutation set PMID:12140549
- RGI1 (Rgi1p): null, systematic mutation set PMID:12140549
- MRP10: null, systematic mutation set PMID:12140549
- HIR2: null, classical genetics PMID:8417331; null, systematic mutation set PMID:12140549
- JSN1: null, systematic mutation set PMID:12140549
- YNL057W: null, systematic mutation set PMID:12140549
- RPL2A: null, systematic mutation set PMID:12140549
- YMR027W: null, systematic mutation set PMID:12140549
- CMR2: null, systematic mutation set PMID:12140549
- MKC7: null, classical genetics PMID:7479877; null, systematic mutation set PMID:12140549
- YNCE0025C: null, systematic mutation set PMID:24453985
- YER039C-A: null, systematic mutation set PMID:12140549
- MRPL49: null, systematic mutation set PMID:12140549
- TRM3: null, systematic mutation set PMID:12140549
- MGL2: null, systematic mutation set PMID:12140549; null, classical genetics PMID:16361250
- YNCN0020C: null, systematic mutation set PMID:24453985
- ENV7: null, systematic mutation set PMID:12140549
- SPT4: null, systematic mutation set PMID:12140549
- MME1: null, systematic mutation set PMID:12140549
- YIR043C: null, systematic mutation set PMID:12140549
- GDB1 (bifunctional 4-alpha-glucanotransferase/amylo-alpha-1,6-glucosidase): null, systematic mutation set PMID:12140549
- ROX3: null, systematic mutation set PMID:12140549
- YNCK0021W: null, systematic mutation set PMID:24453985
- CUL3: null, systematic mutation set PMID:12140549; null, classical genetics PMID:12676951
- ABP140: null, systematic mutation set PMID:12140549; null, classical genetics PMID:9873020
- SMF3: null, systematic mutation set PMID:12140549
- ASG1: null, classical genetics PMID:11353088; null, systematic mutation set PMID:12140549
- SYN8: null, systematic mutation set PMID:12140549
- YGR269W: null, systematic mutation set PMID:12140549
- YDR114C: null, systematic mutation set PMID:12140549
- ATG8: null, systematic mutation set PMID:12140549
- UTP30: null, systematic mutation set PMID:12140549
- TMN2: null, systematic mutation set PMID:12140549
- YBR197C: null, classical genetics PMID:10407271; null, systematic mutation set PMID:12140549
- PET127: null, systematic mutation set PMID:12140549
- HTB1: null, classical genetics PMID:2834270
- YNCG0043C: null, systematic mutation set PMID:24453985
- YGR176W: null, systematic mutation set PMID:12140549
- ATG29 (Atg29p): null, systematic mutation set PMID:12140549; null, classical genetics, nitrogen starvation, nonessential for autophagy; viable after 3 day nitrogen starvation followed by transfer to rich medi PMID:32693712
- PEX30: null, systematic mutation set PMID:12140549
- ECM3: null, systematic mutation set PMID:12140549
- SDD2: null, systematic mutation set PMID:12140549
- YEL045C: null, systematic mutation set PMID:12140549
- GPB1: null, systematic mutation set PMID:12140549
- FRE2: null, classical genetics PMID:8164662; null, systematic mutation set PMID:12140549
- SAS2: null, systematic mutation set PMID:12140549
- YJL169W: null, systematic mutation set PMID:12140549
- MDH2: null, systematic mutation set PMID:12140549
- YBL008W-A (uncharacterized protein): null, systematic mutation set PMID:16510898
- VMA4: null, systematic mutation set PMID:12140549
- CRP1 (Crp1p): null, systematic mutation set PMID:12140549
- YJL215C: null, systematic mutation set PMID:12140549
- LSM1: null, classical genetics PMID:10428970; null, systematic mutation set PMID:12140549
- ARO5: null, systematic mutation set PMID:12140549
- TCM62: null, systematic mutation set PMID:12140549
- RPL23B: null, systematic mutation set PMID:12140549
- RCI50: null, systematic mutation set PMID:12140549
- COX13: null, classical genetics PMID:8395517
- FRE7: null, classical genetics PMID:10220002; null, systematic mutation set PMID:12140549
- EBS1: null, systematic mutation set PMID:12140549
- YLR444C: null, systematic mutation set PMID:12140549
- VMA7: null, systematic mutation set PMID:12140549
- GYP8: null, systematic mutation set PMID:12140549
- YIH1: null, systematic mutation set PMID:12140549
- COA2: null, systematic mutation set PMID:16510898; null, classical genetics PMID:18541668
- COS10: null, systematic mutation set PMID:12140549
- PEX34: null, systematic mutation set PMID:12140549
- ICS2: null, systematic mutation set PMID:12140549
- MSR1: null, systematic mutation set PMID:12140549
- STE14: null, systematic mutation set PMID:12140549
- YGR164W: null, systematic mutation set PMID:12140549
- RPN14: null, systematic mutation set PMID:12140549; null, classical genetics PMID:17499717
- HSC82: null, systematic mutation set PMID:12140549
- ARC1: null, classical genetics PMID:8895587; null, systematic mutation set PMID:12140549
- KIP3: null, systematic mutation set PMID:12140549
- PEX7: null, systematic mutation set PMID:12140549
- ADH4: null, classical genetics PMID:2823079; null, systematic mutation set PMID:12140549
- SNR47: null, classical genetics PMID:10024243
- SDH7: null, systematic mutation set PMID:12140549
- BMH2: null, classical genetics PMID:7744048; null, systematic mutation set PMID:12140549
- YMR013W-A: null, systematic mutation set PMID:16510898
- PRB1: null, systematic mutation set PMID:12140549
- KAR5: null, systematic mutation set PMID:12140549
- MRPL38: null, systematic mutation set PMID:12140549
- SLX9: null, systematic mutation set PMID:12140549
- MAL13: null, systematic mutation set PMID:12140549
- RPL13B: null, systematic mutation set PMID:12140549
- YKE4: null, systematic mutation set PMID:12140549
- SSH1: null, systematic mutation set PMID:12140549
- RCK2: null, classical genetics PMID:8939941; null, systematic mutation set PMID:12140549
- YOR376W: null, homozygous diploid, systematic mutation set PMID:11470404; null, systematic mutation set PMID:12140549
- MRX7: null, systematic mutation set PMID:12140549
- YNCJ0001C: null, systematic mutation set PMID:24453985
- SGF29 (Sgf29p): null, systematic mutation set PMID:12140549
- YNCE0021C: null, systematic mutation set PMID:24453985
- SNR79: null, classical genetics PMID:10024243
- YNL195C: null, systematic mutation set PMID:12140549
- HSL7: null, classical genetics PMID:10407278; null, systematic mutation set PMID:12140549
- BUD17: null, systematic mutation set PMID:12140549
- ALD3 (aldehyde dehydrogenase (NAD(+)) ALD3): null, classical genetics PMID:10407263; null, systematic mutation set PMID:12140549
- MIC12: null, systematic mutation set PMID:12140549
- YBL081W: null, systematic mutation set PMID:12140549
- RDS1 (Rds1p): null, classical genetics PMID:11353088; null, systematic mutation set PMID:12140549
- LNP1: null, classical genetics PMID:11274415
- COQ2: null, systematic mutation set PMID:12140549
- NIT3: null, systematic mutation set PMID:12140549
- YDL094C: null, systematic mutation set PMID:12140549
- YDL144C: null, systematic mutation set PMID:12140549
- SER33: null, systematic mutation set PMID:12140549
- ENT5: null, systematic mutation set PMID:12140549; null, classical genetics PMID:16790491; null, classical genetics PMID:17344475
- EMA17: null, systematic mutation set PMID:12140549
- SGT2: null, systematic mutation set PMID:12140549
- NPR3: null, systematic mutation set PMID:12140549
- PUF2: null, systematic mutation set PMID:12140549
- YGK1: null, classical genetics PMID:10669874; null, systematic mutation set PMID:12140549
- YPR050C: null, systematic mutation set PMID:12140549
- YNL228W: null, systematic mutation set PMID:12140549
- YEL025C: null, systematic mutation set PMID:12140549
- YGR137W: null, systematic mutation set PMID:12140549
- SHG1 (Shg1p): null, systematic mutation set PMID:12140549
- IZH3: null, systematic mutation set PMID:12140549
- YCR101C: null, systematic mutation set PMID:12140549
- YPR170C: null, systematic mutation set PMID:12140549
- SOL3: null, classical genetics PMID:8725220; null, systematic mutation set PMID:12140549
- TEF4: null, systematic mutation set PMID:12140549
- ZNF1: null, classical genetics PMID:11353088; null, systematic mutation set PMID:12140549
- MTC6: null, systematic mutation set PMID:12140549
- LIF1 (Lif1p): null, classical genetics PMID:9670033; null, systematic mutation set PMID:12140549
- TDP1: null, systematic mutation set PMID:12140549
- DIF1: null, homozygous diploid, systematic mutation set PMID:11470404; null, systematic mutation set PMID:12140549
- NOP53: null, classical genetics PMID:15686447
- YNCM0023C: null, systematic mutation set PMID:24453985
- YNR065C (uncharacterized protein): null, systematic mutation set PMID:12140549
- RAD51: null, systematic mutation set PMID:12140549
- PEX29: null, systematic mutation set PMID:12140549
- SUF9: null, systematic mutation set PMID:24453985
- RPL19A: null, systematic mutation set PMID:12140549
- AHT1: null, systematic mutation set PMID:12140549
- SDH6: null, systematic mutation set PMID:16510898
- HRR25: reduction of function, classical genetics PMID:40930532
- SHO1: null, systematic mutation set PMID:12140549
- YIL046W-A: null, systematic mutation set PMID:16510898
- DPB4: null, classical genetics PMID:11024162; null, systematic mutation set PMID:12140549
- SNR190: null, classical genetics PMID:2850487
- ARP2: null, classical genetics, 11% of spores lacking ARP2 are viable, but grow slowly relative to wt PMID:10377407
- YKR012C: null, classical genetics PMID:10375630; null, systematic mutation set PMID:12140549
- SGF73: null, systematic mutation set PMID:12140549
- TVP23: null, systematic mutation set PMID:12140549
- JEN1: null, systematic mutation set PMID:12140549
- ATG5: null, systematic mutation set PMID:12140549
- MSN1: null, systematic mutation set PMID:12140549
- PAC1: null, systematic mutation set PMID:12140549
- PET309: null, classical genetics PMID:7664742; null, systematic mutation set PMID:12140549
- UBP6: null, systematic mutation set PMID:12140549
- LAM4: null, systematic mutation set PMID:12140549
- CDC40: null, systematic mutation set PMID:12140549; null, systematic mutation set PMID:20413493
- ECM23: null, systematic mutation set PMID:12140549
- TRR2: null, systematic mutation set PMID:12140549
- YNCB0017C: null, systematic mutation set PMID:24453985
- IMH1: null, systematic mutation set PMID:12140549
- YOR292C (uncharacterized protein): null, systematic mutation set PMID:12140549
- ARC40: null, classical genetics PMID:15485833
- CDC26 (anaphase promoting complex subunit CDC26): null, systematic mutation set PMID:12140549
- MCO10: null, systematic mutation set PMID:16510898
- YLR294C: null, systematic mutation set PMID:12140549
- ATG36 (Atg36p): null, systematic mutation set PMID:12140549; null, classical genetics, nitrogen starvation, nonessential for autophagy; viable after 3 day nitrogen starvation followed by transfer to rich medi PMID:32693712
- FRM2: null, systematic mutation set PMID:12140549
- ALD2: null, classical genetics PMID:10407263; null, systematic mutation set PMID:12140549
- MET13: null, classical genetics PMID:10029993; null, classical genetics PMID:10600168; null, systematic mutation set PMID:12140549
- IMD3: null, systematic mutation set PMID:12140549; null, classical genetics PMID:12746440
- CTR1: null, systematic mutation set PMID:12140549
- YNL019C (uncharacterized protein): null, classical genetics PMID:10649453
- APA1: null, classical genetics PMID:2556364; null, systematic mutation set PMID:12140549
- SGN1: null, systematic mutation set PMID:12140549
- YCL012C: null, classical genetics PMID:12794934
- CAP2: null, systematic mutation set PMID:12140549
- NFT1: null, systematic mutation set PMID:12140549
- NAM7 (ATP-dependent RNA helicase NAM7): null, systematic mutation set PMID:12140549
- ARG1: null, systematic mutation set PMID:12140549
- YNCL0008W: null, systematic mutation set PMID:24453985
- YNCP0008C: null, systematic mutation set PMID:24453985
- DLS1 (Dls1p): null, classical genetics PMID:10509023; null, systematic mutation set PMID:12140549; null, classical genetics PMID:14673157
- OAC1: null, systematic mutation set PMID:12140549
- IRC20: null, classical genetics PMID:10077188; null, systematic mutation set PMID:12140549
- BUD26 (Dubious open reading frame; unlikely to encode a functional protein, based on available experimental and comparative sequence data; not conserved in closely related Saccharomyces species; 1% of ORF overlaps the verified gene SNU56; diploid mutant displays a weak budding pattern phenotype in a systematic assay): null, systematic mutation set PMID:12140549; null, systematic mutation set PMID:20413493
- HSU1: null, systematic mutation set PMID:12140549
- YDL009C: null, systematic mutation set PMID:12140549
- HFI1: null, systematic mutation set PMID:12140549
- DAL81: null, systematic mutation set PMID:12140549
- CNN1 (centromere-binding protein CNN1): null, systematic mutation set PMID:12140549
- ALG8: null, classical genetics PMID:8016100; null, systematic mutation set PMID:12140549
- YBL100W-C: null, systematic mutation set PMID:16510898
- SCW4: null, systematic mutation set PMID:12140549
- ATP18: null, classical genetics PMID:9867878; null, systematic mutation set PMID:12140549
- TSA2: null, systematic mutation set PMID:12140549
- SUM1: null, systematic mutation set PMID:12140549
- DST1: null, systematic mutation set PMID:12140549
- YFL012W-A: null, systematic mutation set PMID:12140549
- SLF1: null, classical genetics PMID:8628314
- COM2: null, systematic mutation set PMID:12140549
- DIA4: null, systematic mutation set PMID:12140549
- PEX5: null, systematic mutation set PMID:12140549
- YPR159C-A: null, systematic mutation set PMID:16510898
- IGD1: null, systematic mutation set PMID:12140549
- YAL037W: null, systematic mutation set PMID:12140549
- FYV12: null, systematic mutation set PMID:12140549
- PDE1: null, classical genetics PMID:2824992; null, systematic mutation set PMID:12140549
- SPT3: null, systematic mutation set PMID:12140549
- YHM2: null, systematic mutation set PMID:12140549
- SNX4: null, systematic mutation set PMID:12140549; null, classical genetics, nitrogen starvation, nonessential for autophagy; viable after 3 day nitrogen starvation followed by transfer to rich medi PMID:32693712
- YBL070C: null, systematic mutation set PMID:12140549
- HPA3: null, systematic mutation set PMID:12140549; null, classical genetics PMID:16362288
- SDD1: null, systematic mutation set PMID:12140549
- YBR219C: null, systematic mutation set PMID:12140549
- SGO1: null, systematic mutation set PMID:12140549; null, classical genetics PMID:14730319
